Organism: Homo sapiens
Source: miEAA, miRTarBase mature

microRNAs (1):
- hsa-miR-124-3p

microRNA set: CEBPE
